GO term: developmental process involved in reproduction
Species: Caenorhabditis elegans
Database: Gene Ontology annotations
Description: A developmental process in which a progressive change in the state of some part of an organism, germline or somatic, specifically contributes to its ability to form offspring.
Identifier: GO:0003006
Parent terms: is a reproductive process; is a developmental process
Child terms with annotated genes: oocyte growth (9); oocyte maturation (52); pole cell development (1); pole cell formation (1); germ cell development (188); spermatogenesis (60); sperm axoneme assembly (1); sperm individualization (1); oocyte construction (16); oocyte axis specification (16); gonadal mesoderm development (1); sex determination (45); sex differentiation (211); oocyte differentiation (89); eggshell formation (20); centrosomal and pronuclear rotation (2); genitalia morphogenesis (31); gonad morphogenesis (38); development of primary sexual characteristics (95); spermatid differentiation (22); oocyte fate commitment (1); oocyte morphogenesis (3); reproductive structure development (134); uterus morphogenesis (1); sperm flagellum assembly (2)
Aspect: biological process
Further genes annotated only to more specific terms: 433
Evidence codes: IEA electronic annotation; IMP mutant phenotype

Genes annotated directly (1):
- mes-1 (Protein mes-1): involved in, IMP PMID:12110172

Genes annotated directly: involved in, IEA (5):
lin-59, dcr-1, lin-48, npp-10, src-1
